# abnormal cochlear labyrinth morphology

Organism: Mus musculus (genes given as human orthologs)
Source: Harmonizome dataset MPO Gene-Phenotype Associations
Set type: phenotype
Association: gene-phenotype associations from phenotyping studies of knockout mice
Measurement: association by various assays depending on phenotype

any structural anomaly in the portion of the membranous labyrinth concerned with the sense of hearing (vs. the vestibular labyrinth, which is concerned with the sense of equilibration) and innervated by the cochlear nerve; it is located within the cochlea of the bony labyrinth, and consists of the cochlear duct, which contains the spiral organ (Mammalian Phenotype Ontology, MP_0004426)

Genes (180):
ACAN, ACTG1, ADGRV1, ALG10, AP3D1, APOE, ATOH1, ATP2B2, ATP6V0A4, ATP8B1, BARHL1, BBS1, BBS4, BDNF, BMP4, BSN, CACNA1D, CALCB, CASP3, CDH23, CDKN1B, CDKN2D, CELSR1, CHD7, CHRNA10,
CHRNA9, CLDN11, CLDN14, CLDN9, CLIC5, CLRN1, COL11A1, COL11A2, COL4A3, COL9A1, CYS1, DCHS1, DUOX2, DVL3, EDNRB, ELMOD1, EMX2, EPS8, EPS8L2, ESPN, ESR2, EYA1, FAS, FAT4, FBXO2,
FGF20, FGF3, FGFR1, FGFR3, FSCN2, FZD4, GABRA5, GABRB2, GABRB3, GATA3, GBX2, GFI1, GJB6, GPX1, GRID1, GRXCR1, GSDME, HES1, HES5, HOXA1, HOXB2, HPN, HR, IDUA, IGF1,
IGF1R, JAG1, JAG2, KCNJ10, KCNMA1, KCNQ1, KCNQ4, KIT, LAMA2, LHFPL5, LMX1A, LOC102723475, LOXHD1, LRP2, LRP6, LRTOMT, MAN2B1, MARVELD2, MCOLN3, MIR96, MITF, MKKS, MKS1, MPV17, MSRB3,
MYO15A, MYO3A, MYO6, MYO7A, NAGLU, NDP, NFKB1, NGFR, NOG, NOTCH1, NR2F1, NTRK2, NTRK3, OC90, OTOA, OTOF, OTOG, OTOS, PAX2, PAX8, PCDH15, PDZD7, PHEX, POLG, POU3F4,
POU4F3, PSAP, PTK7, PTPN11, PTPRQ, RDX, ROR2, S1PR2, SCARB2, SCRIB, SEC24B, SHH, SIX1, SLC12A2, SLC12A6, SLC12A7, SLC17A8, SLC19A2, SLC1A3, SLC26A4, SLC26A5, SLC4A11, SLC4A7, SLITRK6, SOBP,
SOD1, SOX2, SPRY2, SRRM4, STRC, SUN1, SYNE4, SYNJ2, TECTA, TECTB, THRA, THRB, TMC1, TMIE, TMPRSS3, TPO, TRIOBP, TSHR, TSPAN12, TUB, TYRP1, UCN, USH1C, USH1G, USH2A,
VANGL1, VANGL2, WDPCP, WHRN, ZEB1

Link: http://www.informatics.jax.org/searches/Phat.cgi?id=MP:0004426
